GO term: calcium:sodium antiporter activity
Species: Rattus norvegicus
Database: Gene Ontology annotations
Description: Enables the transfer of a solute or solutes from one side of a membrane to the other according to the reaction: Ca2+(in) + Na+(out) = Ca2+(out) + Na+(in).
Identifier: GO:0005432
Synonyms: sodium/calcium exchanger
Parent terms: is a sodium ion transmembrane transporter activity; is a calcium:monoatomic cation antiporter activity
Child terms with annotated genes: calcium, potassium:sodium antiporter activity (5); calcium:sodium antiporter activity involved in regulation of cardiac muscle cell membrane potential (1)
Aspect: molecular function
Evidence codes: EXP inferred from experiment; IBA biological aspect of ancestor; IDA direct assay; IEA electronic annotation; IMP mutant phenotype; ISO sequence orthology; ISS sequence or structural similarity; TAS traceable author statement

Genes annotated directly (5):
- Slc8a1 (solute carrier family 8 member A1): enables, IDA PMID:11342562; IDA PMID:11916852; IMP PMID:15774479; IMP PMID:17215351; 5 more
- Slc8a2 (solute carrier family 8 member A2): enables, TAS PMID:12377375; IDA PMID:17343909; IDA PMID:9486131; IEA; 2 more
- Slc8a3 (solute carrier family 8 member A3): enables, IDA PMID:17343909; EXP PMID:24101730; IDA PMID:8798769; IEA; 2 more
- Slc8b1 (solute carrier family 8 member B1): enables, ISS; IBA; IEA; ISO; 1 more
- Tmem65 (transmembrane protein 65): enables, ISO

Shown not to apply (1):
- Tmem65 : enables, ISO

Further genes annotated to more specific terms (5):
Slc24a4, Slc24a3, Slc24a1, Slc24a5, Slc24a2
